Suz12 (SUZ12 polycomb repressive complex 2 subunit)
Mus musculus, RegNetwork

Targets (32):
Bap1, Bmi1, Cbx2, Cbx4, Ctcf, Eed, Epop, Ezh1, Ezh2, Foxp3, H3c10, H3c11, H3c7, H3c8, H3f3a, Hdac2, Htt, Jarid2, Kdm5a, Mtf2, Myc, Pcgf1, Pcgf6, Phc1, Phc2,
Rbbp4, Rbbp7, Ring1, Rnf2, Snai1, Wdr77, Yy1
